Set: SSF1
Organism: Saccharomyces cerevisiae
Source: YeastEnrichr library PPI Hubs BioGRID 2018
Set type: interaction partners of the named gene

Genes (85):
- SPT2 (Spt2p)
- PWP1 (rRNA-processing protein PWP1)
- KAP123 (karyopherin KAP123)
- CBF5 (pseudouridine synthase CBF5)
- NOC4 (ribosome biosynthesis protein NOC4)
- MAK16 (ribosome biosynthesis protein MAK16)
- CIC1 (Cic1p)
- ERB1 (ribosome biogenesis protein ERB1)
- CCR4 (CCR4-NOT core exoribonuclease subunit CCR4)
- RPL38 (60S ribosomal protein eL38 RPL38)
- RPL5 (60S ribosomal protein uL18 RPL5)
- TIF6 (translation initiation factor 6)
- RPL32 (60S ribosomal protein eL32 RPL32)
- NOP15 (rRNA-binding ribosome biosynthesis protein NOP15)
- NOP4 (mRNA-binding ribosome biosynthesis protein NOP4)
- RPL8A (60S ribosomal protein eL8 RPL8A)
- NSA1 (ribosome biosynthesis protein NSA1)
- DBP10 (ATP-dependent RNA helicase DBP10)
- NOP2 (rRNA (cytosine-C5-)-methyltransferase NOP2)
- HHT1 (histone H3)
- RPC82 (DNA-directed RNA polymerase III subunit C82)
- DRS1 (putative ATP-dependent RNA helicase)
- MMS22 (Mms22p)
- RPL27A (60S ribosomal protein eL27 RPL27A)
- CRM1 (exportin CRM1)
- RNT1 (ribonuclease III)
- HHT2 (histone H3)
- NOP16 (Nop16p)
- CKA1 (casein kinase 2 catalytic subunit CKA1)
- MRT4 (ribosome assembly factor MRT4)
- RPF2 (rRNA-binding ribosome biosynthesis protein RPF2)
- NOP7 (mRNA-binding ribosome synthesis protein NOP7)
- RRP15 (rRNA-processing protein RRP15)
- NIP7 (ribosome biosynthesis protein NIP7)
- RPL35B (60S ribosomal protein uL29 RPL35B)
- RPP0 (60S ribosomal protein uL10 RPP0)
- RLP7 (Rlp7p)
- SSF1 (rRNA-binding ribosome biosynthesis protein)
- RPL16A (60S ribosomal protein uL13 RPL16A)
- YRA1 (RNA-binding protein YRA1)
- PXR1 (telomerase inhibitor)
- BRX1 (ribosome biogenesis protein BRX1)
- RRP5 (Rrp5p)
- NSA2 (rRNA-processing protein NSA2)
- DBP9 (ATP-dependent DNA/RNA helicase)
- SSF2 (rRNA-binding ribosome biosynthesis protein)
- COP1 (coatomer subunit alpha)
- RPL1B (60S ribosomal protein uL1 RPL1B)
- ULP2 (SUMO protease ULP2)
- RPL30 (60S ribosomal protein eL30 RPL30)
- MAK21 (RNA-binding ribosome biosynthesis protein MAK21)
- NUG1 (RNA-binding GTPase NUG1)
- RRS1 (ribosome biogenesis protein RRS1)
- MAK11 (Mak11p)
- YTM1 (Ytm1p)
- RLP24 (ATPase-activating ribosome biosynthesis protein)
- DSN1 (MIND complex subunit DSN1)
- RPF1 (rRNA-binding ribosome biosynthesis protein RPF1)
- DIA2 (DNA-binding SCF ubiquitin ligase subunit DIA2)
- RPL1A (60S ribosomal protein uL1 RPL1A)
- RPL17A (60S ribosomal protein uL22 RPL17A)
- NOC2 (mRNA-binding ribosome synthesis protein NOC2)
- URB1 (Urb1p)
- HHF2 (histone H4)
- MAK5 (ATP-dependent RNA helicase)
- RPL10 (60S ribosomal protein uL16 RPL10)
- HAS1 (ATP-dependent RNA helicase HAS1)
- HHF1 (histone H4)
- YEF3 (translation elongation factor EF-3)
- NOC3 (Noc3p)
- RPL35A (60S ribosomal protein uL29 RPL35A)
- RPL3 (60S ribosomal protein uL3 RPL3)
- FPR4 (peptidylprolyl isomerase FPR4)
- NOG1 (putative GTPase NOG1)
- PUF6 (Puf6p)
- EBP2 (Ebp2p)
- RRP14 (ribosome biosynthesis protein RRP14)
- VAM6 (Vam6p)
- RRP1 (Rrp1p)
- DHH1 (DExD/H-box ATP-dependent RNA helicase DHH1)
- SPB4 (ATP-dependent RNA helicase SPB4)
- LAS1 (rRNA-processing protein LAS1)
- LOC1 (Loc1p)
- MRP35 (mitochondrial 54S ribosomal protein bL35m MRP35)
- NOP1 (rRNA methyltransferase NOP1)
